Organism: Macaca mulatta
Source: Gene Ontology annotations
Aspect: biological process
Evidence codes: IBA biological aspect of ancestor; IEA electronic annotation

Genes annotated directly: involved in, IEA (16):
- AKT1 (AKT serine/threonine kinase 1)
- BAG6 (BAG cochaperone 6)
- CDK5 (cyclin dependent kinase 5)
- CST3 (cystatin C)
- CSTA (cystatin A)
- CSTB (cystatin B)
- F2 (coagulation factor II, thrombin)
- HDAC6 (histone deacetylase 6)
- KNG1 (kininogen 1)
- NR1H3 (nuclear receptor subfamily 1 group H member 3)
- PLAT (plasminogen activator, tissue type)
- SERPINE1 (serpin family E member 1)
- SERPINE2 (serpin family E member 2)
- TM4SF20 (transmembrane 4 L six family member 20)
- UBXN2A (UBX domain protein 2A)
- VTN (vitronectin)

Genes annotated directly: involved in, IBA (4):
- SPINK6 (serine peptidase inhibitor Kazal type 6)
- SPINK14 (serine peptidase inhibitor Kazal type 14 (putative))
- SPINK9 (serine peptidase inhibitor Kazal type 9)
- SPINK7 (serine peptidase inhibitor Kazal type 7)

Further genes annotated to more specific terms (15):
- CHAC1 (ChaC glutathione specific gamma-glutamylcyclotransferase 1)
- CTSZ (cathepsin Z)
- GAS1 (growth arrest specific 1)
- IL10 (interleukin 10)
- LRRK2 (leucine rich repeat kinase 2)
- NLRP7 (NLR family pyrin domain containing 7)
- PTPN3 (protein tyrosine phosphatase non-receptor type 3)
- SERPINF2 (serpin family F member 2)
- SPINLW1 (epididymal peptidase inhibitor)
- THBS1 (thrombospondin 1)
- TIMP1 (TIMP metallopeptidase inhibitor 1)
- TIMP2 (TIMP metallopeptidase inhibitor 2)
- TIMP3 (TIMP metallopeptidase inhibitor 3)
- TIMP4 (TIMP metallopeptidase inhibitor 4)
- TMEM98 (transmembrane protein 98)

GO term: negative regulation of proteolysis
Any process that stops, prevents, or reduces the frequency, rate or extent of the hydrolysis of a peptide bond or bonds within a protein.
Identifier: GO:0045861
Synonyms: down regulation of proteolysis; down-regulation of proteolysis; downregulation of proteolysis; negative regulation of peptidolysis
Parent terms: is a regulation of proteolysis; is a negative regulation of protein metabolic process
Regulates: negatively regulates proteolysis
Child terms with annotated genes: negative regulation of peptidase activity (2); negative regulation of protein processing (10); negative regulation of membrane protein ectodomain proteolysis (6)
